LDLRAD1 (Homo sapiens): relations recorded in curated interaction databases

LDLRAD1 interacts with ABCB6 (BioGRID) [PMID 33961781]; ACSL1 (BioGRID) [PMID 33961781]; ACSL3 (BioGRID) [PMID 33961781]; ACVR1B (BioGRID) [PMID 33961781]; ADAM10 (BioGRID) [PMID 33961781]; ADAM21 (BioGRID) [PMID 33961781]; ADAM9 (BioGRID) [PMID 33961781]; ADGRG7 (IntAct/BioGRID) [PMID 25416956, 31515488, 32296183]; ADGRL1 (BioGRID) [PMID 33961781]; AGPAT1 (BioGRID) [PMID 33961781]; AGPAT4 (BioGRID) [PMID 33961781]; ALG11 (BioGRID) [PMID 33961781]; ALG5 (BioGRID) [PMID 33961781]; ALG9 (BioGRID) [PMID 33961781]; AMIGO1 (BioGRID) [PMID 33961781]; ANKRD46 (IntAct/BioGRID) [PMID 32296183]; AQP1 (IntAct/BioGRID) [PMID 32296183]; ARV1 (BioGRID) [PMID 33961781]; ASPHD2 (BioGRID) [PMID 33961781]; ATP13A1 (BioGRID) [PMID 33961781]; ATP1A3 (BioGRID) [PMID 33961781]; ATR (BioGRID) [PMID 33961781]; B3GAT3 (BioGRID) [PMID 33961781]; B4GALT7 (BioGRID) [PMID 33961781]; BNIP2 (IntAct/BioGRID) [PMID 32296183].
LDLRAD1 interacts with BNIP3 (IntAct/BioGRID) [PMID 25416956, 32296183]; BNIP3L (IntAct/BioGRID) [PMID 25416956, 31515488]; BRF1 (BioGRID) [PMID 33961781]; CDC6 (BioGRID) [PMID 33961781]; CDK5RAP1 (BioGRID) [PMID 33961781]; CHEK1 (BioGRID) [PMID 33961781]; CHST12 (BioGRID) [PMID 33961781]; CHST14 (BioGRID) [PMID 33961781]; CISD2 (BioGRID) [PMID 33961781]; CLDND1 (BioGRID) [PMID 33961781]; CLGN (BioGRID) [PMID 33961781]; CMTM7 (IntAct/BioGRID) [PMID 32296183]; CNTNAP1 (BioGRID) [PMID 33961781]; CTU1 (BioGRID) [PMID 33961781]; CTU2 (BioGRID) [PMID 33961781]; CTXN3 (IntAct/BioGRID) [PMID 32296183]; CXCL9 (IntAct/BioGRID) [PMID 32296183]; CYB5D2 (BioGRID) [PMID 33961781]; DHX33 (BioGRID) [PMID 33961781]; DIPK1B (BioGRID) [PMID 33961781]; DIPK2A (BioGRID) [PMID 33961781]; DNAAF5 (BioGRID) [PMID 33961781]; DNAJC1 (BioGRID) [PMID 33961781]; DUOX1 (BioGRID) [PMID 33961781]; EBP (IntAct/BioGRID) [PMID 32296183].
LDLRAD1 interacts with ECEL1 (BioGRID) [PMID 33961781]; EGFL7 (BioGRID) [PMID 33961781]; EIF2AK3 (BioGRID) [PMID 33961781]; ELOVL5 (BioGRID) [PMID 33961781]; EMP3 (IntAct/BioGRID) [PMID 32296183]; EXTL3 (BioGRID) [PMID 33961781]; FAM131B (BioGRID) [PMID 33961781]; FAR2 (BioGRID) [PMID 33961781]; FBLN1 (BioGRID) [PMID 33961781]; FRMD5 (BioGRID) [PMID 33961781]; FZD2 (BioGRID) [PMID 33961781]; GIMAP5 (IntAct/BioGRID) [PMID 25416956, 32296183]; GP1BB (BioGRID) [PMID 33961781]; GPAT2 (BioGRID) [PMID 33961781]; GPAT4 (BioGRID) [PMID 33961781]; GPR25 (IntAct/BioGRID) [PMID 32296183]; GRN (BioGRID) [PMID 33961781]; GXYLT2 (BioGRID) [PMID 33961781]; HELLS (BioGRID) [PMID 33961781]; HIP1R (BioGRID) [PMID 33961781]; HKDC1 (BioGRID) [PMID 33961781]; HMOX2 (BioGRID) [PMID 33961781]; HS6ST2 (BioGRID) [PMID 33961781]; HSDL1 (BioGRID) [PMID 33961781]; IGFBP5 (IntAct/BioGRID) [PMID 32296183].
LDLRAD1 interacts with IQCB1 (BioGRID) [PMID 33961781]; JMJD8 (BioGRID) [PMID 33961781]; KLHL42 (BioGRID) [PMID 33961781]; LAPTM5 (IntAct/BioGRID) [PMID 25416956]; LEMD3 (BioGRID) [PMID 33961781]; LMAN2 (BioGRID) [PMID 33961781]; LMAN2L (BioGRID) [PMID 33961781]; LPAR2 (BioGRID) [PMID 33961781]; LPCAT2 (BioGRID) [PMID 33961781]; LPCAT4 (BioGRID) [PMID 33961781]; LRP10 (BioGRID) [PMID 33961781]; LRRC41 (BioGRID) [PMID 33961781]; LSR (BioGRID) [PMID 33961781]; LTBP4 (BioGRID) [PMID 33961781]; MACO1 (BioGRID) [PMID 33961781]; MAL (IntAct/BioGRID) [PMID 25416956, 31515488, 32296183]; MALL (IntAct/BioGRID) [PMID 25416956, 31515488, 32296183]; MARCHF2 (IntAct/BioGRID) [PMID 25416956, 31515488, 32296183]; METTL17 (BioGRID) [PMID 33961781]; MFSD12 (BioGRID) [PMID 33961781]; MYO19 (BioGRID) [PMID 33961781]; MYO9A (BioGRID) [PMID 33961781]; NETO2 (BioGRID) [PMID 33961781]; NINJ2 (IntAct/BioGRID) [PMID 32296183]; NLRX1 (BioGRID) [PMID 33961781].
LDLRAD1 interacts with NMD3 (BioGRID) [PMID 33961781]; NOP9 (BioGRID) [PMID 33961781]; NTSR1 (BioGRID) [PMID 33961781]; NUS1 (BioGRID) [PMID 33961781]; OCLN (BioGRID) [PMID 33961781]; OLFM4 (IntAct/BioGRID) [PMID 25416956, 31515488, 32296183]; PEX10 (BioGRID) [PMID 33961781]; PEX16 (BioGRID) [PMID 33961781]; PGAP6 (BioGRID) [PMID 33961781]; PIGT (BioGRID) [PMID 33961781]; PISD (BioGRID) [PMID 33961781]; PLN (IntAct/BioGRID) [PMID 24722188, 32296183]; PLPP6 (IntAct/BioGRID) [PMID 32296183]; POLRMT (BioGRID) [PMID 33961781]; POM121 (BioGRID) [PMID 33961781]; POM121C (BioGRID) [PMID 33961781]; POMGNT2 (BioGRID) [PMID 33961781]; PREB (BioGRID) [PMID 33961781]; PRF1 (BioGRID) [PMID 33961781]; PTTG1IP (IntAct/BioGRID) [PMID 25416956]; PXYLP1 (BioGRID) [PMID 33961781]; RECQL4 (BioGRID) [PMID 33961781]; REPIN1 (BioGRID) [PMID 33961781]; RFC3 (BioGRID) [PMID 33961781]; RHBDD1 (BioGRID) [PMID 33961781].
LDLRAD1 interacts with RHOBTB3 (BioGRID) [PMID 33961781]; SCARF2 (BioGRID) [PMID 33961781]; SCCPDH (BioGRID) [PMID 33961781]; SCNN1A (BioGRID) [PMID 33961781]; SEC22A (IntAct/BioGRID) [PMID 32296183]; SENP5 (BioGRID) [PMID 33961781]; SGPL1 (BioGRID) [PMID 33961781]; SLC19A2 (BioGRID) [PMID 33961781]; SLC1A1 (IntAct/BioGRID) [PMID 25416956, 31515488]; SLC25A17 (BioGRID) [PMID 33961781]; SLC25A51 (BioGRID) [PMID 33961781]; SLC27A1 (BioGRID) [PMID 33961781]; SLC27A4 (BioGRID) [PMID 33961781]; SLC30A9 (BioGRID) [PMID 33961781]; SLC39A10 (BioGRID) [PMID 33961781]; SLC41A2 (IntAct/BioGRID) [PMID 32296183]; SPDL1 (BioGRID) [PMID 33961781]; SPINT1 (BioGRID) [PMID 33961781]; SREBF2 (BioGRID) [PMID 33961781]; ST6GALNAC3 (BioGRID) [PMID 33961781]; STN1 (BioGRID) [PMID 33961781]; SUPT20H (BioGRID) [PMID 33961781]; SYVN1 (BioGRID) [PMID 33961781]; TADA1 (BioGRID) [PMID 33961781]; TAF6L (BioGRID) [PMID 33961781].
LDLRAD1 interacts with TAF9 (BioGRID) [PMID 33961781]; TAF9B (BioGRID) [PMID 33961781]; TAP1 (BioGRID) [PMID 33961781]; TEDC1 (BioGRID) [PMID 33961781]; TIMP3 (BioGRID) [PMID 33961781]; TMC4 (BioGRID) [PMID 33961781]; TMEM120A (BioGRID) [PMID 33961781]; TMEM120B (BioGRID) [PMID 33961781]; TMEM147 (IntAct/BioGRID) [PMID 25416956, 31515488, 32296183]; TMEM183A (BioGRID) [PMID 33961781]; TMEM190 (IntAct/BioGRID) [PMID 25416956, 31515488, 32296183]; TMEM214 (BioGRID) [PMID 33961781]; TMEM218 (IntAct/BioGRID) [PMID 25416956, 29892012, 31515488, 32296183]; TMEM39B (BioGRID) [PMID 33961781]; TMEM79 (IntAct/BioGRID) [PMID 32296183]; TMEM9 (BioGRID) [PMID 33961781]; TMT1B (BioGRID) [PMID 33961781]; TMX4 (BioGRID) [PMID 33961781]; TNFRSF6B (BioGRID) [PMID 33961781]; TRMT2B (BioGRID) [PMID 33961781]; TTI2 (BioGRID) [PMID 33961781]; TYK2 (BioGRID) [PMID 33961781]; TYW3 (BioGRID) [PMID 33961781]; UBE3C (BioGRID) [PMID 33961781]; UNC93B1 (IntAct/BioGRID) [PMID 32296183].
LDLRAD1 interacts with USP22 (BioGRID) [PMID 33961781]; USP30 (BioGRID) [PMID 33961781]; USP36 (BioGRID) [PMID 33961781]; VAMP4 (IntAct/BioGRID) [PMID 32296183]; VAPA (BioGRID) [PMID 33961781]; VTI1B (IntAct/BioGRID) [PMID 25416956, 31515488, 32296183]; WNT11 (BioGRID) [PMID 33961781]; WNT16 (BioGRID) [PMID 33961781]; WNT5A (BioGRID) [PMID 33961781]; WWOX (BioGRID) [PMID 33961781]; ZBED4 (BioGRID) [PMID 33961781]; ZDHHC17 (BioGRID) [PMID 33961781]; ZDHHC6 (BioGRID) [PMID 33961781]; ZFPL1 (IntAct/BioGRID) [PMID 32296183]; ZNF101 (BioGRID) [PMID 33961781]; ZNF146 (BioGRID) [PMID 33961781]; ZNF316 (BioGRID) [PMID 33961781]; ZNF324 (BioGRID) [PMID 33961781]; ZNF627 (BioGRID) [PMID 33961781]; ZNF669 (BioGRID) [PMID 33961781]; ZNF696 (BioGRID) [PMID 33961781]; ZNF768 (BioGRID) [PMID 33961781]; ZNF77 (BioGRID) [PMID 33961781]; ZNF865 (BioGRID) [PMID 33961781].